5'-3' RNA polymerase activity
Pseudomonas aeruginosa PAO1, Gene Ontology annotations

Catalysis of the reaction: nucleoside triphosphate + RNA(n) = diphosphate + RNA(n+1); the synthesis of RNA from ribonucleotide triphosphates in the presence of a nucleic acid template, via extension of the 3'-end.

Identifier: GO:0034062
Parent terms: is a RNA polymerase activity
Child terms with annotated genes: DNA-directed RNA polymerase activity (8)
Aspect: molecular function
Evidence codes: IEA electronic annotation

Genes annotated directly: enables, IEA (4):
- rpoB (DNA-directed RNA polymerase subunit beta)
- rpoA (DNA-directed RNA polymerase subunit alpha)
- rpoZ (DNA-directed RNA polymerase subunit omega)
- rpoC (DNA-directed RNA polymerase subunit beta')

Further genes annotated to more specific terms (4):
- rpoD (RNA polymerase sigma factor RpoD)
- dnaG (DNA primase)
- rpoS (RNA polymerase sigma factor RpoS)
- fliA (flagellar biosynthesis sigma factor FliA)
